Disease: salivary gland disease
Species: Drosophila melanogaster
Database: Alliance of Genome Resources disease annotations
Description: A mouth disease located in the salivary gland.
Identifier: DOID:10854
Synonyms: non-neoplastic salivary gland disease; salivary gland diseases
Parent terms: is a mouth disease
Child terms with annotated genes: aplasia of lacrimal and salivary glands (1); Salivary Gland Neoplasms (3); Xerostomia (17)
Evidence codes: IEA electronic annotation

Associated genes (3):
- AnxB11 (Annexin B11): marker via orthology, IEA based on ANXA7 (Hsa)
- XRCC1 (XRCC1): marker via orthology, IEA based on XRCC1 (Hsa)
- Caf1-105 (Chromatin assembly factor 1, p105 subunit): marker via orthology, IEA based on CHAF1B (Hsa)

Further genes annotated to more specific terms (21):
- bnl (branchless)
- cact (cactus)
- CAH1 (Carbonic anhydrase 1)
- CAH3 (Carbonic anhydrase 3)
- CG5886 (uncharacterized protein)
- Cyp312a1 (Cytochrome P450 312a1)
- Cyp4ad1 (Cytochrome P450 4ad1)
- Cyp4ae1 (Cytochrome P450 4ae1)
- dve (defective proventriculus)
- E2f1 (E2F transcription factor 1)
- emc (extra macrochaetae)
- fw (furrowed)
- glo (glorund)
- Hml (Hemolectin)
- Ho (Heme oxygenase)
- Hr3 (Hormone receptor 3)
- mute (muscle wasted)
- Pvr (PDGF- and VEGF-receptor related)
- spo (spook)
- spok (spookier)
- Uch (Ubiquitin carboxy-terminal hydrolase)
